GO term: dolichyl monophosphate biosynthetic process
Species: Saccharomyces cerevisiae S288C
Database: Gene Ontology annotations
Description: The chemical reactions and pathways resulting in the formation of dolichyl monophosphate, a phosphorylated dolichol derivative.
Identifier: GO:0043048
Synonyms: dolichyl monophosphate anabolism; dolichyl monophosphate biosynthesis; dolichyl monophosphate formation; dolichyl monophosphate synthesis
Parent terms: is a phospholipid biosynthetic process
Aspect: biological process
Evidence codes: IBA biological aspect of ancestor; IDA direct assay; IEA electronic annotation; IGI genetic interaction; IMP mutant phenotype

Genes annotated directly (5):
- DFG10 (putative polyprenol reductase): involved in, IMP PMID:20637498; IDA PMID:38821050; IEA; IBA
- NUS1 (ditrans,polycis-polyprenyl diphosphate synthase): involved in, IDA PMID:25066056; IMP PMID:25066056; IEA; IBA
- RER2 (ditrans,polycis-polyprenyl diphosphate synthase): involved in, IDA PMID:10217761; IDA PMID:25066056; IMP PMID:25066056; IBA; 1 more
- SEC59 (dolichol kinase): involved in, IGI with UniProtKB:Q9UPQ8 PMID:12213788; IMP PMID:12213788; IMP PMID:1323123; IBA
- SRT1 (ditrans,polycis-polyprenyl diphosphate synthase): involved in, IDA PMID:25066056; IMP PMID:25066056; IBA; IEA

Complexes and other annotated entities (2):
- Dehydrodolichyl diphosphate synthase complex variant RER2: involved in, IMP PMID:25066056
- Dehydrodolichyl diphosphate synthase complex variant SRT1: involved in, IMP PMID:25066056
